Phenotype: Elevated bronchoalveolar lavage fluid lymphocyte proportion
Species: Homo sapiens
Database: Human Phenotype Ontology gene annotations
Description: Usually, Lymphoycytes make up less than 15% of all cells found in the bronchoalveloar lavage fluid. This elevated cell proportion can be induced by virus or drugs, or is associated with specific diseases.
Identifier: HP:0032976
Parent terms: is a Abnormal cellular composition of bronchoalveolar fluid

Genes with this phenotype in their diseases (3):
- NKX2-1 (NK2 homeobox 1): brain-lung-thyroid syndrome (OMIM:610978, 1/6)
- BTNL2 (butyrophilin like 2): sarcoidosis, susceptibility to, 2 (OMIM:612387)
- HLA-DRB1 (major histocompatibility complex, class II, DR beta 1): sarcoidosis (OMIM:181000)
